Gene set: BL9755 (STK17A)
Species: Homo sapiens
Database: Harmonizome dataset NURSA Protein Complexes
Set type: protein complex
Association: protein-protein complex associations by identification of protein in complex recovered using IP-MS
Measurement: protein complex by immuno-precipitation followed by mass spectrometry

Genes (25):
ACTB, CA9, DYNC1H1, EEF1A1, EEF1G, FHL3, GOLGB1, HSP90AB1, HSPA1A, HSPA5, HSPA8, HSPB1, PCBP1, PCBP2, PCMT1, PCMTD1, RLF, STK17A, TRIM21, TUBA1C, TUBB, TUBB2B, TUBB3, TUBB4B, VIM
